rac12
Homo sapiens, Harmonizome dataset GeneRIF Biological Term Annotations

Set type: biological term
Association: gene-biological term associations from literature-supported statements describing functions of genes
Measurement: association by literature curation

Genes (7):
ELAVL1, ITGAL, MAP2K3, MAPK14, RAC1, RAC2, VAV1
